Transcription factor: KLF13 (KLF transcription factor 13)
Organism: Homo sapiens
Source: TFLink, small- and large-scale evidence (part 1 of 2)

Targets (5615):
AAAS, AACS, AAGAB, AAMDC, AAMP, AARS1, AARS2, AARSD1, AATF, ABCA3, ABCA5, ABCA7, ABCB10, ABCB6, ABCB8, ABCC10, ABCC4, ABCD1, ABCD3, ABCF1, ABCF2, ABCF3, ABHD11, ABHD13, ABHD14A-ACY1,
ABHD14B, ABHD16A, ABHD17B, ABHD18, ABHD3, ABHD4, ABI1, ABITRAM, ABL1, ABLIM2, ABLIM3, ABT1, ACAA1, ACAD9, ACADM, ACADS, ACADSB, ACAP3, ACAT1, ACBD3, ACBD4, ACBD5, ACBD6, ACBD7, ACE,
ACIN1, ACO2, ACOT13, ACOT7, ACOX1, ACP2, ACP6, ACSF2, ACSF3, ACSL6, ACTB, ACTL6A, ACTN1, ACTN3, ACTN4, ACTR1A, ACTR3, ACTR3C, ACTR5, ACVR1B, ACVR2B, ACY1, ADAM15, ADAM17, ADAM8,
ADAM9, ADAMTS10, ADAMTS14, ADAMTS3, ADAMTS7, ADAMTSL4, ADAMTSL5, ADAP2, ADAT2, ADAT3, ADCK5, ADCY7, ADGRG3, ADGRV1, ADK, ADNP, ADNP2, ADO, ADORA3, ADPRM, ADPRS, ADSL, ADSS1, ADSS2, AEN,
AFDN, AFF4, AFG1L, AFG2A, AFMID, AFTPH, AGA, AGAP1, AGFG2, AGK, AGO1, AGO2, AGO3, AGPS, AGRN, AGTRAP, AHCTF1, AHCY, AHCYL1, AHCYL2, AHI1, AHSA1, AHSA2P, AIDA, AIF1L,
AIFM1, AIFM3, AIG1, AIMP2, AJUBA, AK2, AK6, AKAP1, AKAP11, AKAP12, AKAP7, AKAP8, AKAP9, AKIRIN2, AKR1A1, AKR1D1, AKR7A2, AKT1S1, AKT3, ALAD, ALAS1, ALDH16A1, ALDH18A1, ALDH1A2, ALDH1B1,
ALDH6A1, ALDOC, ALG11, ALG12, ALG2, ALG3, ALG6, ALG8, ALG9, ALKBH2, ALKBH3, ALKBH4, ALKBH5, ALOX5, ALOXE3, ALYREF, AMACR, AMIGO1, AMIGO2, AMN1, AMOTL1, AMPD2, AMPD3, AMZ2, ANAPC11,
ANAPC15, ANAPC16, ANAPC2, ANAPC5, ANAPC7, ANG, ANGEL1, ANKHD1, ANKHD1-EIF4EBP3, ANKIB1, ANKLE2, ANKMY2, ANKRA2, ANKRD10, ANKRD12, ANKRD13A, ANKRD13B, ANKRD13C, ANKRD13C-DT, ANKRD13D, ANKRD16, ANKRD23, ANKRD24, ANKRD28, ANKRD29,
ANKRD31, ANKRD34A, ANKRD36C, ANKRD37, ANKRD39, ANKRD40, ANKRD46, ANKRD50, ANKRD52, ANKRD54, ANKRD63, ANKRD65, ANKRD9, ANKS1A, ANKS3, ANKS6, ANLN, ANO8, ANO9, ANP32B, ANP32E, ANTKMT, ANTXRL, ANXA11, ANXA4,
ANXA7, AOC2, AOPEP, AP1AR, AP1M1, AP1S1, AP1S2, AP2M1, AP3B2, AP3D1, AP3M1, AP3M2, AP4B1, AP4E1, AP4M1, AP5M1, AP5S1, APAF1, APBA3, APBB3, APC, APC2, APH1A, APIP, APLF,
APLP2, APOC1, APOC2, APOE, APOLD1, APOM, APOO, APPBP2, APPL1, APRT, APTX, AQP11, AQP6, ARAP1, ARB2A, AREG, ARF1, ARFGAP2, ARFGEF2, ARFIP1, ARFRP1, ARG2, ARHGAP1, ARHGAP22, ARHGAP33,
ARHGAP40, ARHGAP45, ARHGDIA, ARHGEF10, ARHGEF12, ARHGEF16, ARHGEF17, ARHGEF18, ARHGEF37, ARID1A, ARID1B, ARID2, ARID3A, ARID4A, ARIH1, ARIH2OS, ARL1, ARL14EP, ARL15, ARL16, ARL2, ARL2-SNX15, ARL2BP, ARL3, ARL4A,
ARL4D, ARL6IP1, ARL6IP4, ARL6IP6, ARMC10, ARMC2, ARMC5, ARMC8, ARMH1, ARMH3, ARMH4, ARPC1A, ARPC1B, ARPC2, ARPC3, ARPC4, ARPC4-TTLL3, ARPC5, ARPC5L, ARRB1, ARRB2, ARRDC2, ARRDC3, ARSK, ART1,
ART5, ARV1, ASAH1, ASAP2, ASB1, ASB13, ASB3, ASB6, ASB7, ASCC1, ASCC3, ASF1A, ASIC1, ASL, ASNS, ASPH, ASPHD1, ASPSCR1, ATAD1, ATAD2, ATAD2B, ATAD3A, ATAD3B, ATAD5, ATF2,
ATF4, ATF5, ATF6B, ATF7-NPFF, ATG101, ATG12, ATG13, ATG14, ATG16L2, ATG3, ATG5, ATG7, ATIC, ATL3, ATN1, ATP13A1, ATP13A2, ATP13A4, ATP23, ATP2B1, ATP2B4, ATP4A, ATP5F1C, ATP5F1D, ATP5F1E,
ATP5MC2, ATP5ME, ATP5MF, ATP5MF-PTCD1, ATP5MJ, ATP5PB, ATP5PD, ATP6V0C, ATP6V0D1, ATP6V0E1, ATP6V1A, ATP6V1D, ATP6V1F, ATP6V1G2-DDX39B, ATP7B, ATP8B2, ATP8B4, ATP9B, ATPAF2, ATPSCKMT, ATR, ATRN, ATXN1L, ATXN2, ATXN2L,
ATXN3, ATXN7L2, AUNIP, AUP1, AURKAIP1, AVPI1, AXDND1, AXIN1, AZI2, B2M, B3GALNT2, B3GALT4, B3GAT3, B3GNT2, B4GALT2, B4GALT7, B4GAT1, B9D1, BABAM2, BACH2, BAD, BAG4, BAG5, BAG6, BAHD1,
BAIAP2, BAIAP2L1, BAK1, BANF1, BAP1, BAP18, BATF2, BAX, BAZ1B, BAZ2A, BBLN, BBS1, BBS12, BBS9, BBX, BCAP29, BCAP31, BCAR3, BCAT1, BCAT2, BCCIP, BCDIN3D, BCKDHA, BCKDK, BCL2L12,
BCL2L2, BCL3, BCL6B, BCL7B, BCL7C, BCL9, BCL9L, BCLAF1, BCR, BECN1, BEND3, BEST1, BET1, BET1L, BEX4, BFSP1, BHLHE40, BICD1, BICD2, BICDL1, BICRA, BICRAL, BIN3, BIRC2, BIRC5,
BIRC6, BKGD, BLCAP, BLM, BLOC1S1, BLOC1S2, BLOC1S3, BLOC1S4, BLOC1S5, BLOC1S5-TXNDC5, BLOC1S6, BLTP1, BLTP2, BLTP3A, BLVRA, BLVRB, BLZF1, BMF, BMP1, BMS1, BNIP1, BNIP2, BNIP3L, BOD1, BOD1L1,
BOLA3, BOP1, BORA, BORCS5, BORCS7, BORCS7-ASMT, BORCS8, BPHL, BPNT1, BPTF, BRAP, BRAT1, BRCA2, BRD2, BRD3, BRD8, BRD9, BRF2, BRI3, BRICD5, BRIX1, BRK1, BRMS1L, BROX, BRPF1,
BRSK1, BRWD1, BSDC1, BSND, BTBD1, BTBD10, BTBD19, BTBD8, BTBD9, BTD, BTF3L4, BTK, BTRC, BUB1B, BYSL, BZW2, C10orf143, C11orf16, C11orf24, C11orf68, C11orf71, C11orf91, C11orf98, C12orf43, C12orf76,
C14orf93, C15orf40, C15orf61, C16orf46, C16orf86, C17orf100, C17orf75, C18orf21, C18orf32, C18orf54, C19orf25, C19orf38, C19orf44, C19orf67, C19orf73, C1orf115, C1orf159, C1orf174, C1orf232, C1orf35, C1orf50, C1orf52, C1orf53, C1orf74, C1QC,
C1QL1, C1QL4, C1QTNF6, C20orf202, C21orf58, C22orf39, C22orf46P, C2CD2, C2CD2L, C2CD5, C2orf15, C2orf68, C3orf52, C3orf86P, C4orf46, C5AR1, C5orf15, C5orf24, C5orf47, C6orf120, C6orf132, C6orf47, C6orf52, C6orf62, C8G,
C8orf44, C8orf74, C8orf76, C8orf82, C8orf88, C9orf40, C9orf43, C9orf72, CA11, CA5B, CAB39, CABLES2, CACFD1, CACNA1F, CACNA2D4, CACNB3, CACNG8, CACTIN, CACUL1, CACYBP, CAGE1, CALB2, CALCOCO1, CALCOCO2, CALM1,
CALM2, CALM3, CALR, CALR3, CALU, CAMKK1, CAMLG, CAMSAP1, CAMTA1, CAMTA2, CAND1, CANT1, CAP1, CAPG, CAPN10, CAPN15, CAPN7, CAPNS1, CAPRIN2, CAPZB, CARD19, CARHSP1, CARNMT1, CARS1, CARS2,
CASC3, CASK, CASKIN2, CASP3, CASP6, CASP8, CASTOR1, CATSPERD, CATSPERG, CBFA2T2, CBFA2T3, CBFB, CBL, CBLB, CBLL1, CBX1, CBX2, CBX3, CBX4, CBX5, CC2D1A, CC2D1B, CCAR2, CCDC102A, CCDC106,
CCDC107, CCDC116, CCDC121, CCDC124, CCDC125, CCDC127, CCDC136, CCDC137, CCDC138, CCDC142, CCDC15, CCDC150, CCDC159, CCDC163, CCDC167, CCDC169, CCDC174, CCDC18, CCDC184, CCDC187, CCDC191, CCDC22, CCDC25, CCDC28B, CCDC42,
CCDC43, CCDC47, CCDC57, CCDC59, CCDC6, CCDC7, CCDC71, CCDC71L, CCDC77, CCDC78, CCDC8, CCDC82, CCDC85A, CCDC85B, CCDC86, CCDC88A, CCDC88C, CCDC90B, CCDC91, CCDC93, CCDC97, CCL25, CCL26, CCL27, CCL5,
CCNB1, CCND2, CCND3, CCNDBP1, CCNE1, CCNF, CCNG1, CCNG2, CCNI, CCNL1, CCNL2, CCNT1, CCNT2, CCP110, CCPG1, CCRL2, CCSER2, CCT2, CCT4, CCT5, CCT7, CD151, CD164, CD22, CD274,
CD276, CD2AP, CD2BP2, CD320, CD40, CD46, CD55, CD63, CD72, CD82, CD99, CDAN1, CDC14B, CDC20, CDC25A, CDC25C, CDC26, CDC27, CDC34, CDC37, CDC37L1, CDC40, CDC42, CDC42BPB, CDC42BPG,
CDC42EP4, CDC42SE1, CDC45, CDC73, CDCA2, CDCA3, CDCA5, CDCA7, CDCA8, CDHR1, CDHR2, CDIN1, CDK1, CDK11B, CDK13, CDK2, CDK20, CDK3, CDK4, CDK5R1, CDK5RAP1, CDK5RAP2, CDK5RAP3, CDK7, CDK8,
CDKL3, CDKN1B, CDKN1C, CDKN2AIP, CDKN2C, CDPF1, CEACAM7, CEBPZOS, CECR2, CELF1, CELF3, CELSR3, CEMP1, CENPA, CENPBD1P, CENPF, CENPH, CENPL, CENPM, CENPN, CENPO, CENPP, CENPQ, CENPS, CENPS-CORT,
CENPT, CENPU, CENPW, CEP104, CEP120, CEP162, CEP170, CEP19, CEP250, CEP290, CEP295, CEP350, CEP43, CEP63, CEP76, CEP78, CEP85, CEP89, CEP95, CERCAM, CERS2, CERS5, CERT1, CES2, CETN3,
CFAP107, CFAP20, CFAP221, CFAP298, CFAP298-TCP10L, CFAP410, CFAP418, CFAP52, CFAP58, CFAP68, CFAP69, CFAP96, CFAP97D1, CFDP1, CGB7, CGRRF1, CHAC1, CHAF1A, CHAT, CHCHD10, CHCHD4, CHCHD6, CHCT1, CHD1, CHD4,
CHERP, CHGB, CHID1, CHIT1, CHKA, CHLSN, CHML, CHMP1A, CHMP3, CHMP4B, CHMP4C, CHORDC1, CHP1, CHPF, CHRAC1, CHRNE, CHST12, CHSY1, CHTOP, CIAO1, CIAO2B, CIAO3, CIB1, CIB2, CIC,
CILP, CIMIP5, CIP2A, CIPC, CIRBP, CIRSR, CISD3, CISH, CITED2, CITED4, CIZ1, CKAP2L, CKAP5, CKB, CKLF, CKLF-CMTM1, CKS1B, CKS2, CLASRP, CLBA1, CLCC1, CLCF1, CLCN2, CLCN6, CLCNKA,
CLCNKB, CLDN23, CLDN6, CLEC16A, CLEC20A, CLHC1, CLIC1, CLIC3, CLIC4, CLK1, CLK2, CLK3, CLN3, CLNS1A, CLP1, CLPB, CLPTM1, CLPTM1L, CLPX, CLSPN, CLTA, CLTB, CLTC, CLTCL1, CLU,
CLVS1, CLYBL, CMC1, CMC4, CMIP, CMSS1, CMTM3, CMTR1, CNBD2, CNBP, CNGA4, CNKSR1, CNNM2, CNNM3, CNOT1, CNOT2, CNOT3, CNOT4, CNOT6, CNOT6L, CNOT7, CNOT8, CNOT9, CNP, CNPY4,
CNST, CNTD1, CNTRL, CNTROB, COA3, COA4, COA5, COA6, COA7, COA8, COCH, COG3, COG4, COG7, COG8, COIL, COL13A1, COL16A1, COL1A1, COL6A1, COMMD1, COMMD2, COMMD6, COMMD7, COMT,
COMTD1, COPA, COPB2, COPE, COPG2, COPS2, COPS3, COPS5, COPS6, COPS7B, COPZ1, COQ10A, COQ10B, COQ2, COQ4, COQ6, COQ7, CORO1B, CORO1C, CORO2A, CORO7, COX10, COX14, COX15, COX16,
COX20, COX5A, COX5B, COX6A1, COX7C, COX8A, COXFA4, COXFA4L2, CPAMD8, CPAP, CPEB2, CPEB3, CPEB4, CPED1, CPLANE2, CPNE1, CPNE7, CPPED1, CPQ, CPSF1, CPSF2, CPSF3, CPSF7, CPT1C, CR1L,
CRABP2, CRACR2B, CRADD, CRAMP1, CRAT, CRB2, CRBN, CREB3L1, CREB3L2, CREB3L4, CREBL2, CREBRF, CREG1, CRELD1, CREM, CRIP2, CRIPAK, CRIPT, CRKL, CRLF1, CRLF3, CRLS1, CRPPA, CRTC1, CRY1,
CRYBB1, CRYBG1, CS, CSF3, CSGALNACT2, CSK, CSKMT, CSNK1A1, CSNK1D, CSNK1E, CSNK1G1, CSNK1G2, CSNK2A2, CSNK2B, CSPP1, CSRNP2, CSTB, CSTF2T, CTBP2, CTC1, CTCF, CTDNEP1, CTDP1, CTDSP1, CTDSP2,
CTDSPL2, CTF1, CTNNB1, CTNS, CTPS1, CTR9, CTSA, CTSC, CTTN, CTU2, CUEDC2, CUL2, CUL4A, CUL5, CUL7, CUL9, CUTA, CWC15, CWC25, CXCL2, CXorf58, CYB561, CYB561A3, CYB561D1, CYB561D2,
CYB5D1, CYB5R4, CYBA, CYBC1, CYBRD1, CYCS, CYLD, CYP20A1, CYP2E1, CYP2R1, CYP4V2, CYP51A1, CYREN, CYSRT1, CYTH1, CYTH2, CYTH3, CZIB, DAB1, DACT3, DAGLA, DAGLB, DALRD3, DAP, DARS1,
DARS2, DAXX, DAZAP1, DBF4, DBN1, DBNL, DBP, DCAF11, DCAF13, DCAF15, DCAF16, DCAF17, DCAF5, DCAF6, DCAF7, DCAF8, DCAKD, DCK, DCLRE1A, DCLRE1B, DCP1A, DCP1B, DCP2, DCPH1, DCTD,
DCTN1, DCTPP1, DCUN1D2, DCUN1D4, DCUN1D5, DCXR, DDA1, DDAH2, DDB1, DDI2, DDIT3, DDIT4, DDOST, DDX19B, DDX27, DDX31, DDX39A, DDX39B, DDX49, DDX5, DDX50, DDX51, DDX54, DDX55, DDX6,
DECR1, DEDD, DEDD2, DEF6, DELE1, DENND1B, DENND4A, DENND4B, DENND5A, DENND6A, DENR, DEPDC4, DEPDC5, DEPP1, DERL1, DERL3, DESI1, DEXI, DFFA, DFFB, DGAT1, DGCR2, DGCR6L, DGCR8, DGKA,
DGKQ, DGLUCY, DHCR7, DHDDS, DHRS1, DHRS13, DHRS3, DHRSX, DHTKD1, DHX34, DHX35, DHX38, DHX40, DHX57, DHX8, DHX9, DIABLO, DIAPH1, DIDO1, DIMT1, DIO1, DIP2A, DIP2B, DIRAS1, DIS3L,
DISP3, DKC1, DKKL1, DLG2, DLG3, DLG4, DLL1, DLL4, DLX1, DLX2, DLX4, DMAP1, DMBX1, DMTF1, DMXL1, DNA2, DNAAF1, DNAAF10, DNAAF3, DNAAF5, DNAAF6, DNAAF8, DNAH2, DNAI7, DNAJA1,
DNAJA2, DNAJA3, DNAJB1, DNAJB11, DNAJB14, DNAJB2, DNAJB4, DNAJC1, DNAJC11, DNAJC13, DNAJC17, DNAJC19, DNAJC2, DNAJC21, DNAJC24, DNAJC25, DNAJC25-GNG10, DNAJC28, DNAJC3, DNAJC30, DNAJC5, DNAJC7, DNAJC8, DNASE1L1, DNLZ,
DNM1, DNM1L, DNMT3B, DNPH1, DOCK11, DOCK8, DOLK, DOLPP1, DONSON, DOP1A, DOT1L, DPH1, DPH3, DPH5, DPH6, DPH7, DPM1, DPM3, DPP3, DPP8, DPP9, DPY19L4, DPY30, DPYSL2, DR1,
DRAM1, DRAP1, DRC8, DRC9, DRG1, DRG2, DSCAML1, DSCC1, DSCR8, DSN1, DST, DSTN, DSTYK, DTD1, DTL, DTNBP1, DTWD1, DTWD2, DTYMK, DUS3L, DUSP1, DUSP10, DUSP11, DUSP13B, DUSP14,
DUSP18, DUSP23, DUSP5, DUSP7, DUT, DVL2, DVL3, DXO, DYNC1I2, DYNC1LI1, DYNC2H1, DYNC2I1, DYNC2I2, DYNLL1, DYNLRB1, DYNLT1, DYNLT2, DYNLT3, DYNLT4, DYRK1B, DYRK2, DYRK3, DYRK4, DZIP3, E2F1,
E2F3, E2F6, E4F1, EAF1, EARS2, EBNA1BP2, ECH1, ECHDC1, ECSIT, EDC3, EDC4, EDEM3, EDRF1, EEA1, EEF1A1, EEF1AKMT2, EEF1AKMT4-ECE2, EEF1D, EEF1G, EEF2K, EEF2KMT, EEFSEC, EEPD1, EFCAB11, EFCAB13,
EFCAB14, EFCAB7, EFEMP2, EFHB, EFHD2, EFL1, EFNA3, EFNA4, EFNB3, EFR3A, EFTUD2, EGLN2, EGR1, EGR2, EGR3, EHBP1L1, EHD1, EHD2, EHMT1, EI24, EIF1, EIF1AD, EIF1B, EIF2A, EIF2AK1,
EIF2AK3, EIF2B1, EIF2B2, EIF2B3, EIF2B4, EIF2B5, EIF2D, EIF2S1, EIF2S2, EIF3B, EIF3I, EIF3J, EIF3M, EIF4A1, EIF4A2, EIF4A3, EIF4B, EIF4EBP1, EIF4EBP2, EIF4EBP3, EIF4G3, EIF4H, EIF5A, EIF6, EIPR1,
ELAC1, ELAC2, ELANE, ELAPOR2, ELAVL1, ELAVL3, ELF1, ELF2, ELK1, ELK4, ELMOD2, ELOA, ELOB, ELOF1, ELOVL1, ELOVL3, ELOVL4, ELP1, ELP2, ELP6, EMC1, EMC10, EMC2, EMC4, EMC6,
EMC9, EMD, EME1, EME2, EMID1, EML2, EML4, EML6, EMP2, EMP3, EMX2, ENDOD1, ENDOG, ENDOV, ENGASE, ENKUR, ENO1, ENO3, ENOPH1, ENPP3, ENTPD6, ENTR1, ENTREP3, ENY2, EP400,
EPB41, EPB41L4B, EPB41L5, EPG5, EPHA2, EPHB4, EPM2AIP1, EPN1, EPOP, EPOR, EPS15, EPS8, EPS8L2, ERAL1, ERBIN, ERC1, ERCC1, ERCC2, ERCC3, ERCC5, ERCC6, ERF, ERGIC1, ERGIC3, ERH,
ERI1, ERLEC1, ERLIN1, ERLIN2, ERMARD, ERO1B, ERP29, ERP44, ESAM, ESCO1, ESD, ESPL1, ESPN, ESRRA, ESS2, ESYT1, ESYT2, ETF1, ETFA, ETFB, ETFDH, ETV1, ETV2, ETV3, EVA1B,
EVI5, EVI5L, EWSR1, EXD1, EXD2, EXD3, EXOC1, EXOC2, EXOC3, EXOC3L2, EXOC5, EXOC6B, EXOC8, EXOG, EXOSC1, EXOSC3, EXOSC4, EXOSC5, EXOSC6, EXOSC7, EXPH5, EYA3, EZH2, EZR, F2RL3,
F8, FAABTP, FAAP20, FAAP24, FADS2, FADS3, FAF1, FAHD1, FAHD2A, FAM114A2, FAM117B, FAM131A, FAM131C, FAM133B, FAM13A, FAM161B, FAM162A, FAM168A, FAM168B, FAM170B, FAM174C, FAM185A, FAM187A, FAM193A, FAM193B,
FAM199X, FAM216A, FAM217B, FAM222A, FAM222B, FAM227B, FAM228B, FAM234A, FAM3C, FAM47E, FAM53C, FAM76A, FAM76B, FAM78A, FAM89B, FAM8A1, FAN1, FANCA, FANCC, FANCE, FANCG, FAR1, FARS2, FARSA, FARSB,
FASN, FASTKD1, FAU, FBH1, FBL, FBLN2, FBRS, FBRSL1, FBXL12, FBXL13, FBXL17, FBXL19, FBXL20, FBXL5, FBXL6, FBXL8, FBXL9P, FBXO21, FBXO22, FBXO30, FBXO31, FBXO33, FBXO34, FBXO36, FBXO4,
FBXO42, FBXO45, FBXO48, FBXO5, FBXW11, FBXW2, FBXW4, FBXW5, FBXW8, FBXW9, FCHO2, FCHSD2, FCSK, FDPS, FDX2, FDXR, FECH, FEM1A, FEM1B, FEN1, FERMT3, FERRY3, FGD4, FGD6, FGF21,
FGF22, FGFR1, FGGY, FH, FHAD1, FHIP1B, FIBP, FIMP1, FKBP14, FKBP4, FKBP5, FKBP7, FKBP8, FKBP9, FKBPL, FLAD1, FLCN, FLII, FLNA, FLNC, FLOT1, FLT3LG, FLYWCH1, FMC1, FMNL2,
FMNL3, FMO5, FMR1, FNBP1, FNDC3B, FNDC4, FNDC8, FNIP1, FNIP2, FNTA, FOLR3, FOS, FOSB, FOSL1, FOSL2, FOXA3, FOXD3, FOXH1, FOXL1, FOXL2NB, FOXM1, FOXN2, FOXN4, FOXO3, FOXO6,
FOXP2, FOXRED1, FOXRED2, FPGS, FPGT, FRA10AC1, FRAT2, FRMD5, FRMD8, FRS3, FSAF1, FSCN1, FSD1L, FTCD, FTL, FUCA1, FUCA2, FUNDC1, FUS, FUT1, FUT4, FUZ, FXYD3, FXYD7, FYRD1,
FZD1, FZD2, FZD4, FZD5, FZD7, FZD9, FZR1, G0S2, G2E3, G3BP2, G6PD, GAB3, GABARAP, GABARAPL2, GABPB1, GABPB2, GADD45B, GADD45GIP1, GAL3ST4, GALC, GALE, GALK2, GALM, GALNT10, GALNT11,
GALNT7, GALT, GAMT, GAN, GANC, GAPDH, GAPVD1, GAR1, GAREM2, GARIN5A, GAS2, GAS2L3, GATA1, GATA6, GATAD2A, GATAD2B, GATB, GATC, GBA1, GBGT1, GCAT, GCC1, GCFC2, GCHFR, GCKR,
GCLM, GCN1, GCSH, GDAP2, GDE1, GDF15, GDF5, GDF9, GDPGP1, GEMIN5, GEMIN6, GEMIN7, GEMIN8, GET4, GFER, GFI1B, GFM1, GFM2, GFOD1, GFOD2, GFPT1, GFUS, GFY, GGA1, GGA2,
GGCX, GGNBP2, GGPS1, GHR, GID4, GID8, GIGYF2, GIN1, GINM1, GINS1, GINS4, GIPC2, GIPR, GK, GLB1, GLCE, GLDC, GLE1, GLG1, GLI1, GLI4, GLO1, GLOD4, GLT8D2, GLYCTK,
GMCL1, GMDS, GMEB1, GMEB2, GMIP, GMPPA, GMPR, GNA13, GNAI3, GNAT2, GNAZ, GNB1, GNB1L, GNB2, GNE, GNG12, GNG4, GNG5, GNL1, GNPAT, GNPTG, GNS, GOLGA2, GOLGA3, GOLGA5,
GOLGA7, GOLIM4, GOLM2, GOLPH3, GOLT1A, GORAB, GOT2, GP1BB, GPAA1, GPAT3, GPATCH3, GPATCH4, GPATCH8, GPBP1L1, GPI, GPKOW, GPLD1, GPN2, GPN3, GPR137, GPR21, GPR3, GPR37, GPR63, GPR68,
GPRC5B, GPRC5C, GPRIN1, GPSM3, GPT2, GPX4, GPX5, GRHPR, GRIN1, GRK4, GRK6, GRPEL2, GSDMD, GSE1, GSK3A, GSK3B, GSPT1, GSR, GSTA4, GSTCD, GSTM3, GSTM4, GSTP1, GSTZ1, GTF2A1,
GTF2E1, GTF2F1, GTF2F2, GTF2H1, GTF2H3, GTF2H4, GTF2H5, GTF2I, GTF2IRD1, GTF3A, GTF3C2, GTF3C4, GTF3C6, GTPBP10, GTPBP2, GTPBP3, GTSF1, GUCD1, GUK1, GVQW3, GXYLT1, GYPC, GYS1, GZF1, H1-0,
H2AC11, H2AC12, H2AC25, H2AC6, H2AX, H2BC15, H2BC17, H2BC26, H2BC4, H2BC5, H2BC9, H3-3A, H3C1, H4C1, H6PD, HACD2, HACE1, HACL1, HACL2, HADHA, HAGH, HAPLN3, HARBI1, HARS2, HASPIN,
HAUS8, HAX1, HBP1, HCFC1, HCFC1R1, HCFC2, HCN3, HDAC1, HDAC10, HDAC11, HDAC3, HDAC4, HDAC6, HDAC7, HDAC8, HDDC3, HDGF, HDHD2, HDIP1, HEATR1, HEATR5A, HECA, HECTD1, HECTD3, HECTD4,
HELB, HEMK1, HEMK2, HERC1, HERC3, HERC4, HERC5, HERPUD1, HERPUD2, HES1, HES2, HES4, HESX1, HEXIM1, HEXIM2, HEY2, HGH1, HGSNAT, HIBADH, HIBCH, HIF1A, HIGD2A, HIKESHI, HILPDA, HINT3,
HIP1, HIPK1, HIRA, HIVEP1, HIVEP3, HLA-DMA, HLCS, HLTF, HM13, HMBOX1, HMBS, HMCES, HMG20B, HMGA1, HMGB1, HMGB2, HMGCL, HMGN1, HMGN2, HMGN4, HMMR, HMX3, HNRNPA2B1, HNRNPA3, HNRNPAB,
HNRNPD, HNRNPDL, HNRNPF, HNRNPH1, HNRNPK, HNRNPL, HNRNPLL, HNRNPM, HNRNPR, HNRNPU, HNRNPUL1, HNRNPUL2, HNRNPUL2-BSCL2, HOMER1, HOMEZ, HOOK3, HOXB4, HPCA, HPCAL1, HPN, HPS1, HPS3, HPS4, HPS5, HPS6,
HRAS, HROB, HS1BP3, HS2ST1, HS3ST3A1, HSBP1, HSCB, HSD11B1L, HSD11B2, HSD17B10, HSD17B6, HSD17B8, HSDL1, HSF2BP, HSP90AB1, HSP90B1, HSPA14, HSPA1A, HSPA1B, HSPA5, HSPA9, HSPB1, HSPB6, HSPBP1, HSPD1,
HSPE1, HSPE1-MOB4, HTATIP2, HTATSF1, HTR5A, HTRA2, HTT, HUS1, HYAL2, HYAL3, HYCC2, HYOU1, IARS1, IBA57, IBTK, ICA1L, ICAM1, ICAM4, ICAM5, ICE2, ID2, IDE, IDH3A, IDH3G, IDI1,
IDUA, IER2, IER3, IER5, IFITM3, IFRD2, IFT38, IFT52, IFT54, IFT56, IFT70A, IFTAP, IGF1R, IGF2BP1, IGHMBP2, IGLC7, IGLJ7, IGLV1-40, IGLV3-12, IGLV3-32, IGLV6-57, IGSF3, IGSF9, IKBIP, IKBKG,
IKZF4, IKZF5, IL10RA, IL10RB, IL13RA1, IL17RC, IL1R1, IL23A, IL4I1, IL5, IL5RA, IL6ST, ILF2, ILF3, ILK, ILKAP, IMMT, IMP4, IMPA2, IMPACT, IMPDH2, INAFM1, INAFM2, ING1, ING2,
ING4, ING5, INKA1, INKA2, INO80, INO80B, INO80B-WBP1, INO80C, INO80E, INPP5K, INPPL1, INSIG1, INSIG2, INTS1, INTS11, INTS12, INTS14, INTS4, INTS5, INTS9, INVS, IP6K3, IPO11, IPO13, IPO4,
IPO9, IPPK, IQANK1, IQCH, IQCN, IQGAP2, IQGAP3, IRAK2, IRF2BP2, IRF2BPL, IRF3, IRF5, IRF6, IRF9, IRGQ, ISCA2, ISCU, ISG15, ISL2, ISLR2, ISOC1, ISOC2, IST1, ISY1, ISYNA1,
ITGA7, ITGAX, ITGB1, ITGB1BP1, ITGB3BP, ITPK1, ITPKA, ITPKC, ITPR1, ITPRID2, ITPRIPL2, IVNS1ABP, IWS1, IZUMO1, IZUMO4, JADE1, JADE2, JAG1, JAG2, JAGN1, JARID2, JKAMP, JMJD4, JMJD6, JOSD2,
JRKL, JSRP1, JUN, JUND, KANK2, KANSL2, KANSL3, KAT2B, KAT5, KAT6A, KAT7, KBTBD2, KBTBD3, KBTBD4, KCNC3, KCNC4, KCNE3, KCNH1, KCNH2, KCNH4, KCNIP2, KCNK5, KCTD10, KCTD11, KCTD15,
KCTD20, KCTD21, KCTD5, KCTD7, KCTD9, KDELR2, KDM1A, KDM2B, KDM3B, KDM4D, KDM5A, KDM5B, KDM5C, KDM6B, KDM7A, KDM8, KDSR, KEAP1, KHDC1, KHDC4, KHDRBS1, KHK, KHSRP, KIAA0040, KIAA0319L,
KIAA0513, KIAA0586, KIAA0753, KIAA0825, KIAA1143, KIAA1191, KIAA1586, KIAA2013, KICS2, KIF11, KIF14, KIF15, KIF16B, KIF18A, KIF1B, KIF22, KIF26B, KIF2A, KIF2C, KIFC1, KIFC2, KIN, KLC2, KLF10, KLF11,
KLF13, KLF16, KLF3, KLHDC10, KLHDC3, KLHDC4, KLHDC8B, KLHL11, KLHL18, KLHL20, KLHL22, KLHL26, KLHL27, KLHL36, KLK13, KLK8, KLRG1, KMT2A, KMT2B, KMT2C, KMT2D, KMT2E, KMT5B, KNL1, KNOP1,
KNSTRN, KNTC1, KPNA1, KPNA3, KPNA4, KPNA5, KPNB1, KPTN, KRABD2, KRAS, KREMEN1, KRI1, KRIT1, KRR1, KRT18, KRT8, KRTAP10-6, KYAT1, LAGE3, LAMP1, LAMTOR1, LAMTOR2, LAMTOR5, LAP3, LARP1B,
LARS1, LARS2, LASP1, LATS1, LBH, LBHD1, LBX2, LCA5L, LCAT, LCORL, LCP1, LDAF1, LDB1, LDHA, LDLR, LEMD2, LEMD3, LENG8, LEO1, LEPR, LEPROT, LETM1, LETM2, LGALS1, LHFPL5,
LHPP, LIG1, LIG3, LIG4, LIMA1, LIN37, LIN52, LIN7B, LIN7C, LIPT1, LIX1L, LLGL2, LMAN2, LMBR1, LMBRD1, LMLN, LMNA, LMNB1, LMO2, LNP1, LNPEP, LNPK, LOC102723971, LOC112694756, LOC730098,
LONP1, LONP2, LPAR5, LPCAT1, LPCAT3, LPXN, LRAT, LRBA, LRCH3, LRFN4, LRIF1, LRIG1, LRIG2, LRP10, LRP2BP, LRP3, LRP6, LRPPRC, LRRC14, LRRC23, LRRC24, LRRC25, LRRC27, LRRC32, LRRC37A3,
LRRC41, LRRC42, LRRC45, LRRC46, LRRC47, LRRC56, LRRC58, LRRC59, LRRC61, LRRC63, LRRC71, LRRC73, LRRC74B, LRRC8A, LRRC8B, LRRC8C, LRRC8D, LRRC8E, LRRFIP2, LRRIQ3, LRSAM1, LRTOMT, LRWD1, LSG1, LSM1,
LSM10, LSM11, LSM14A, LSM14B, LSM2, LSM5, LSM7, LSR, LTA4H, LTAP1, LTBP2, LTK, LTN1, LTO1, LUC7L, LUC7L2, LUC7L3, LURAP1, LUZP1, LYAR, LYL1, LYPLA1, LYPLAL1, LYRM4, LYSET,
LYSMD1, LYSMD3, LZIC, LZTR1, LZTS3, MACC1, MACROD1, MAD2L1BP, MAD2L2, MADCAM1, MADD, MAF1, MAFK, MAGED2, MAGI3, MAGOH, MAGOHB, MAMDC4, MAML3, MAMSTR, MAN1A1, MAN1A2, MAN1B1, MAN2A1, MAN2A2,
MAN2B2, MANBAL, MAP1A, MAP1LC3B, MAP2K1, MAP2K2, MAP2K3, MAP2K5, MAP2K7, MAP3K10, MAP3K11, MAP3K12, MAP3K14, MAP3K4, MAP3K5, MAP3K6, MAP3K7, MAP4, MAP4K2, MAP4K3, MAP7, MAPDA, MAPK1, MAPK11, MAPK12,
MAPK14, MAPK1IP1L, MAPK6, MAPK7, MAPK8, MAPK8IP1, MAPK8IP3, MAPK9, MAPKAPK3, MAPKAPK5, MAPKBP1, MAPT, MARCHF5, MARCHF6, MARCHF8, MARF1, MARK2, MARK4, MAST1, MAT2A, MATCAP1, MATCAP2, MATR3, MAVS, MAX,
MAZ, MBD1, MBD2, MBD3, MBD3L1, MBD5, MBD6, MBLAC2, MBOAT1, MBOAT7, MBTD1, MBTPS1, MBTPS2, MCAM, MCAT, MCEE, MCF2L2, MCIDAS, MCM3AP, MCM4, MCM7, MCM8, MCMBP, MCOLN1, MCRIP1,
MCRIP2, MCRS1, MCUB, MCUR1, MDC1, MDH1, MDH2, MDK, MDM2, MDM4, MDN1, MDP1, MEAF6, MEAK7, MECR, MED13L, MED14, MED15, MED16, MED18, MED20, MED22, MED23, MED25, MED28,
MED29, MED30, MED31, MED8, MEF2A, MEF2B, MEF2D, MEGF6, MEGF8, MEGF9, MELK, MELTF, MEMO1, MEPCE, MET, METRN, METTL1, METTL13, METTL15, METTL16, METTL23, METTL25, METTL25B, METTL26, METTL2A,
METTL2B, METTL3, METTL4, METTL5, METTL6, METTL9, MEX3B, MFAP3, MFF, MFN1, MFN2, MFSD1, MFSD11, MFSD12, MFSD2B, MGAT1, MGME1, MGRN1, MGST2, MGST3, MIB1, MIB2, MICALL1, MICALL2, MICOS13,
MICU1, MIDN, MIEN1, MIER1, MIER2, MIF4GD, MIIP, MIMS1, MINDY1, MINDY2, MINK1, MIS18A, MISFA, MISO1, MITD1, MIX23, MKKS, MKLN1, MKNK2, MKRN2, MKRN3, MLEC, MLH3, MLLT6, MLXIP,
MMACHC, MMP11, MMP15, MMUT, MND1, MNT, MNX1, MOAP1, MOB3A, MOB4, MOCOS, MOCS3, MOK, MON1A, MORC2, MORF4L2, MORN1, MORN2, MORN5, MPC1, MPDU1, MPHOSPH10, MPI, MPLKIP, MPND,
MR1, MRFAP1L1, MRM1, MRM2, MRM3, MROH1, MROH6, MRPL10, MRPL12, MRPL13, MRPL15, MRPL16, MRPL18, MRPL2, MRPL20, MRPL21, MRPL24, MRPL27, MRPL30, MRPL32, MRPL33, MRPL34, MRPL39, MRPL4, MRPL40,
MRPL42, MRPL46, MRPL49, MRPL54, MRPL55, MRPL57, MRPL58, MRPS10, MRPS11, MRPS12, MRPS14, MRPS15, MRPS16, MRPS18B, MRPS24, MRPS26, MRPS31, MRPS34, MRPS6, MRPS7, MRPS9, MRRF, MRTFA, MRTFB, MRTO4,
MS4A2, MSANTD4, MSH5, MSH6, MSMO1, MSRA, MSRB1, MST1, MST1R, MSTO1, MT1X, MT2A, MTA2, MTBP, MTCH1, MTCL1, MTCL2, MTERF3, MTERF4, MTF1, MTF2, MTFP1, MTFR1, MTFR1L, MTG1,
MTG2, MTHFD1L, MTHFD2, MTHFS, MTIF2, MTIF3, MTM1, MTMR10, MTMR11, MTMR12, MTMR14, MTMR9, MTNAP1, MTPN, MTRES1, MTRF1, MTRFR, MTX2, MUC1, MUC4, MUL1, MUS81, MUTYH, MVD, MXD3
